congenital nystagmus 1
Homo sapiens, DISEASES (Jensen lab), knowledge channel; confidence from 1 to 5

A congenital nystagmus that has material basis in mutation in the FRMD7 gene (FERM domain-containing-7) on chromosome Xq26.

Identifier: DOID:0111790
Synonyms: congenital motor nystagmus; congenital motor nystagmus 1; FRMD7-related condition; FRMD7-RELATED DISORDERS; FRMD7-related infantile nystagmus; NYS1
Parent terms: is a X-linked recessive disease; is a congenital nystagmus

Genes annotated directly (1):
- FRMD7 (FERM domain containing 7): confidence 5, MedlinePlus
